autosomal recessive intellectual developmental disorder 6
Caenorhabditis elegans, Alliance of Genome Resources disease annotations

An autosomal recessive intellectual developmental disorder that has material basis in homozygous mutation in the ionotropic glutamate receptor-6 gene (GRIK2) on chromosome 6q16.

Identifier: DOID:0081182
Synonyms: INTELLECTUAL DISABILITY, AUTOSOMAL RECESSIVE 6; Mental Retardation, Autosomal Recessive 6; MRT6
Parent terms: is a autosomal recessive intellectual developmental disorder
Evidence codes: IEA electronic annotation

Associated genes (1):
- glr-1 (Glutamate receptor 1): implicated via orthology, IEA based on GRIK2 (Hsa)
